Set: SCABER
Species: Homo sapiens
Database: Harmonizome dataset CCLE Cell Line Gene Expression Profiles
Set type: cell line
Association: gene-cell line associations by differential expression of gene across cell lines
Measurement: gene expression by microarray

High expression (240):
IFNK EVI5 CCDC18 APOC1P1 KRT6C GNAI3 BCAR3 CLCC1 PDZD7 DNTTIP2 CXCL11 DR1 WDR47 OR1D2 TMED5 C3orf49 TBC1D29P MMP12 CACNG5 FRMD8P1 LOC729164 SLC71A1 PERM1 SYAP1 CYP3A4
APEX2 SESN3 OR2K2 CCL19 SLC25A24 GHRL STXBP3 GIPR RAB3IL1 PANX1 CYP2A13 COL17A1 FHIP1A HTR7 CNGB1 TRAJ28 LOC339666 FER1L6-AS1 LOC646268 CHRNB2 CD101 SLC49A3 PRKACG MMP13 SPATA8
CYP8B1 MSANTD1 SERPINB13 NOBOX DIPK1A MAP3K10 ABCG8 ATP2C1 CDH8 NPBWR1 MTF2 BMAL2 ORMDL2 USP29 RPL13AP17 LOC100652770 DEFB118 FTHL17 LPIN3 PRSS54 RDH16 FAM181B BPIFB6 PTHLH IL17C
SERPINB3 LINC00851 RBBP7 TAF1D KLK9 LYPD5 ZFYVE9 NANOS3 FKBP6 C4orf17 GCM1 GTF2A1 KRT82 PSRC1 RPS6KA4 CHRNA10 GALNT2 CDA TRAV6 IL24 LILRA3 RDH11 CFAP251 IL34 SERPINB4
TMEM95 KLC3 EXOC3L2 RAX2 C16orf78 FOLR3 LYLDT1 LOC100507033 C10orf62 FNBP1L CSN1S2AP CLEC4M SHISA7 IFIT2 PRRC2C IFNL1 RSAD2 CHST8 IL20 LINC00475 TSKS HSD17B3 CYB561D1 KRT14 RBMY2FP
GPATCH2 MYOD1 ARHGAP42 IGFALS PRSS37 RASGRF1 HMX1 GJB5 MDGA1 LOC100129935 OR1A1 DRC11 CLCA2 KRT6B RTP3 IFIT1 IFIT3 TYMP WDR87 OASL SACK1B RTN4RL2 TMEM277P LOC100287576 LOC100505853
FATE1 PIK3CD-AS1 CHIT1 C10orf71 FEM1B SAMD9 BSND CDKL1 YWHAH-AS1 CFAP107 OR7A10 CTNNA3 P2RX2 ZBED6 ARPC2 YAP1 KCND3 DMP1 LINC00523 FLACC1 LENEP PRCP PSEN1 BNC1 FBXL14
PCDHB1 NMUR2 AIM2 TMPRSS11D HERC6 EFCC1 KRT25 RASAL2 IFI27 LOC148696 KTN1 HSF4 ABCC9 DLK2 TMEM138 PRLH DUOX1 CSHL1 MMP10 GPSM2 SPINT3 HPSE APLN GBP1P1 RPS20
ADRA1A C11orf86 LINC01555 C8B IGLV1-40 GPHA2 NEUROD6 DYNC2H1 SLC28A1 RSPH6A PSORS1C1 ZNF718 MYF5 DSG3 FGF17 NPPA PLA2G4F CXCL10 CYP11B2 MAGEA11 BTNL3 KRT6A KRT5 NBPF3 MLN
BCAM CIMAP1B MTMR2 EVX1 FRMD7 BPIFC OAS3 GSDMC C20orf141 PTGS2 FGFBP1 PI16 RGS20 KRTAP4-5 ITIH6

Low expression (152):
GET1, GPAT4, EIF1AX, LMBR1, MTCH2, VAX2, RPL15, UBE2N, SYNGR4, PCBP1, PAFAH1B1, BMP15, CHST9, MTFR1L, STRIP1, SEPHS1, PUM2, ZNF837, BPTF, TRAPPC10, MNT, PEX12, EIF2S3, ERLIN2, PSMC2,
MARF1, DHRS4-AS1, ZNF738, MRM3, LRPPRC, CHL1, ALB, SMARCE1, VPS26C, FAM8A1, SMU1, SYNRG, EEIG1, TFAP2E, XPA, LOC100506730, GATD3, NAT8B, HTRA2, MAP2K5, NRG3, BCOR, TRAPPC2, CBR4, H2AZ2,
CCNI, CCDC22, SUMO1, DCAKD, TMEM128, C5orf34, TMEM178A, COG1, DCP1B, MGRN1, MBL2, ZNF660, MRGPRX1, MAGI2-AS3, GTF2A2, PIN4, MCM3AP, GABARAP, PGS1, FNBP4, BICRA, PARP16, CDK12, TMEM129, ASB3,
KBTBD4, LOC339166, AIMP1, RSL1D1, CYP11A1, CIAO3, RNASEH1, AMZ2P1, NPEPPS, PDCD6IP, GLCCI1, KIR2DL3, CASD1, HELZ, SP2, PPM1D, AKAP11, C1D, PRKAB1, ANKLE1, FAM117B, TIGD6, FMC1, RPS27A, C17orf100,
GATB, DCAF10, SLC16A4, PPP2R3B, METTL25, GCC2, TNRC6B, ATP5MF, IKBKB, MTLN, CARD8, PAN2, SEC16A, METTL9, WDR25, PABIR2, SETD4, TBC1D24, POLR3D, CEP68, FAM209A, CNOT8, SLC10A4, ZBTB44, ZNF493,
TRRAP, HINFP, TRIM27, TNKS, BAG6, KANSL3, TOX3, MISO1, BCLAF3, ZBTB21, ARL5A, ZNF248, SLC17A8, NSUN7, SERPINI2, HNRNPH3, RPL22, LOC100506331, UBL3, RXRB, GEMIN8, EFR3B, CUL5, RBM10, PEX13,
GNAT3, PMS2P1
